Dappaa
Caenorhabditis elegans, Alliance of Genome Resources curated wild-type expression

Embryonic cell of pedigree Dappaa.

Identifier: WBbt:0006084
Parent terms: is a body wall muscle cell from D lineage; is a embryonic cell; is a DML muscle

Genes expressed here (3):
- fkh-2 (Forkhead box protein fkh-2): (Nematoda Life Stage, in situ reporter) PMID:11044397
- hlh-1 (Myoblast determination protein 1 homolog): (Nematoda Life Stage, RNA in situ) PMID:7607073
- pha-1 (F-box domain-containing protein;FTH domain-containing protein): (Nematoda Life Stage, in situ reporter) PMID:7607088
